Organism: Homo sapiens
Source: Probes & Drugs

Targets (22):
- NUAK1 (NUAK family kinase 1): inhibitor; biochemical pActivity 5.97
- IRAK3 (interleukin 1 receptor associated kinase 3): inhibitor; biochemical pActivity 6.24
- TGFBR2 (transforming growth factor beta receptor 2): inhibitor; biochemical pActivity 5.88
- PDXK (pyridoxal kinase): inhibitor; biochemical pActivity 5.78
- PIK3CD (phosphatidylinositol-4,5-bisphosphate 3-kinase catalytic subunit delta): inhibitor; biochemical pActivity 6.9
- STK16 (serine/threonine kinase 16): inhibitor; biochemical pActivity 5.91
- SYK (spleen associated tyrosine kinase): inhibitor; biochemical pActivity 6.19
- BMPR1A (bone morphogenetic protein receptor type 1A): inhibitor; biochemical pActivity 5.86
- HCK (HCK proto-oncogene, Src family tyrosine kinase): inhibitor; biochemical pActivity 5.87
- ZAP70 (zeta chain of T cell receptor associated protein kinase 70): inhibitor
- COQ8A (coenzyme Q8A): inhibitor; biochemical pActivity 6.59
- MST1R (macrophage stimulating 1 receptor): inhibitor; biochemical pActivity 5.95
- DDR2 (discoidin domain receptor tyrosine kinase 2): inhibitor; biochemical pActivity 5.65
- EPHA7 (EPH receptor A7): inhibitor; biochemical pActivity 5.82
- ACAD8 (acyl-CoA dehydrogenase family member 8): inhibitor; biochemical pActivity 5.71
- MAP3K11 (mitogen-activated protein kinase kinase kinase 11): inhibitor; biochemical pActivity 5.72
- MAP3K19 (mitogen-activated protein kinase kinase kinase 19): inhibitor
- DCTPP1 (dCTP pyrophosphatase 1): inhibitor; biochemical pActivity 5.71
- GRK6 (G protein-coupled receptor kinase 6): inhibitor; biochemical pActivity 5.77
- EPHB1 (EPH receptor B1): inhibitor; biochemical pActivity 6.13
- PIK3C3 (phosphatidylinositol 3-kinase catalytic subunit type 3): inhibitor; biochemical pActivity 5.9
- JAK2 (Janus kinase 2): inhibitor

Compound: BI01125081
